# regulation of cell adhesion mediated by integrin

Organism: Rattus norvegicus
Source: Gene Ontology annotations
Aspect: biological process
Evidence codes: IBA biological aspect of ancestor; IEA electronic annotation; ISO sequence orthology; ISS sequence or structural similarity

Any process that modulates the frequency, rate, or extent of cell adhesion mediated by integrin.

Genes annotated directly (9):
- Crk (CRK proto-oncogene, adaptor protein): acts upstream of or within, ISO
- Crkl (CRK like proto-oncogene, adaptor protein): acts upstream of or within, ISO
- Lyn (LYN proto-oncogene, Src family tyrosine kinase): involved in, IEA; ISO
- Tescl (tescalcin-like): involved in, IBA
- Itgb1bp1 (integrin subunit beta 1 binding protein 1): involved in, ISO
- Tesc (tescalcin): involved in, ISO
- Plau (plasminogen activator, urokinase): involved in, IBA; ISO
- Lpxn (leupaxin): involved in, IEA; ISO
- Epha8 (Eph receptor A8): involved in, ISS; ISO

Further genes annotated to more specific terms (41):
Podxl, Serpine1, Efna1, Acer2, Ret, P2ry12, Swap70, Cd3e, Skap1, Cd24, Piezo1, Ccl5, Adam9, Rac3, Ada, Epha2, Tgfb2, Nexmif, Cib1, Jam3, Hrg, Dpp4, Muc1, Foxc2, Cxcl13,
Ift74, Nckap1l, Hrgl1, Snai2, Sfrp2, Ptk2, Lif, Cyp1b1, Fermt1, Fermt3, Wnk1, Ptpn6, Itgb3, Syk, Ptpn11, Ccl21

Identifier: GO:0033628
Synonyms: regulation of cell adhesion mediated by integrin complex
Parent terms: is a regulation of cell adhesion
Regulates: regulates cell adhesion mediated by integrin
Child terms with annotated genes: negative regulation of cell adhesion mediated by integrin (15); positive regulation of cell adhesion mediated by integrin (24); regulation of cell-cell adhesion mediated by integrin (13)
